Organism: Homo sapiens
Source: Harmonizome dataset GeneRIF Biological Term Annotations
Set type: biological term
Association: gene-biological term associations from literature-supported statements describing functions of genes
Measurement: association by literature curation

Genes (11):
ABCB1, TNFRSF10A, BCL2, MIR96, TNFRSF10B, TNFSF10, LONP1, MAPK8, MIR16-1, SFRP1, MAPK14

Gene list: skhep1
